ventricular system development
Homo sapiens, Harmonizome dataset GO Biological Process Annotations 2023

The process whose specific outcome is the progression of the brain ventricular system over time, from its formation to the mature structure. The brain ventricular system consists of four communicating cavities within the brain that are continuous with the central canal of the spinal cord. These cavities include two lateral ventricles, the third ventricle and the fourth ventricle. Cerebrospinal fluid fills the ventricles and is produced by the choroid plexus. (Gene Ontology, GO_0021591)

Link: http://amigo.geneontology.org/amigo/term/GO_0021591
Set type: biological process
Association: gene-biological process associations from curated gene annotations
Measurement: association by literature curation

Genes (2):
- CENPF (centromere protein F)
- RAPGEF2 (Rap guanine nucleotide exchange factor 2)
